Organism: Mus musculus
Source: Enrichr library MGI Mammalian Phenotype 2017
Set type: genes associated with a phenotype

Genes (14):
- Dync2h1 (dynein cytoplasmic 2 heavy chain 1)
- Gja1 (gap junction protein, alpha 1)
- Gpc3 (glypican 3)
- Jarid2 (jumonji and AT-rich interaction domain containing 2)
- Lbx1 (ladybird homeobox 1)
- Nrp1 (neuropilin 1)
- Pdgfb (platelet derived growth factor subunit B)
- Plekhg5 (pleckstrin homology and RhoGEF domain containing G5)
- Smad6 (SMAD family member 6)
- Speg (SPEG complex locus)
- Tbx18 (T-box18)
- Thbs4 (thrombospondin 4)
- Vegfa (vascular endothelial growth factor A)
- Zfpm2 (zinc finger protein, multitype 2)

Gene list: MP:0010551 abnormal coronary vessel morphology
